hexose biosynthetic process
Homo sapiens, Harmonizome dataset GO Biological Process Annotations 2015

The chemical reactions and pathways resulting in the formation of hexose, any monosaccharide with a chain of six carbon atoms in the molecule. (Gene Ontology, GO_0019319)

Link: http://amigo.geneontology.org/amigo/term/GO:0019319
Set type: biological process

Genes (49):
- ENO2 (enolase 2)
- ATF3 (activating transcription factor 3)
- G6PC1 (glucose-6-phosphatase catalytic subunit 1)
- ENO3 (enolase 3)
- PPARGC1A (PPARG coactivator 1 alpha)
- GAPDH (glyceraldehyde-3-phosphate dehydrogenase)
- PRKACB (protein kinase cAMP-activated catalytic subunit beta)
- ALDOB (aldolase, fructose-bisphosphate B)
- PMM2 (phosphomannomutase 2)
- SLC25A11 (solute carrier family 25 member 11)
- PRKACG (protein kinase cAMP-activated catalytic subunit gamma)
- SLC25A10 (solute carrier family 25 member 10)
- GPI (glucose-6-phosphate isomerase)
- CRTC2 (CREB regulated transcription coactivator 2)
- SLC25A1 (solute carrier family 25 member 1)
- CRY1 (cryptochrome circadian regulator 1)
- GPD2 (glycerol-3-phosphate dehydrogenase 2)
- GPD1 (glycerol-3-phosphate dehydrogenase 1)
- PCK1 (phosphoenolpyruvate carboxykinase 1)
- PRKACA (protein kinase cAMP-activated catalytic subunit alpha)
- PC (pyruvate carboxylase)
- ALDOC (aldolase, fructose-bisphosphate C)
- SDS (serine dehydratase)
- MDH1 (malate dehydrogenase 1)
- ALDOA (aldolase, fructose-bisphosphate A)
- CHST15 (carbohydrate sulfotransferase 15)
- FBP1 (fructose-bisphosphatase 1)
- G6PC2 (glucose-6-phosphatase catalytic subunit 2)
- PGAM2 (phosphoglycerate mutase 2)
- ATF4 (activating transcription factor 4)
- SLC25A12 (solute carrier family 25 member 12)
- GOT2 (glutamic-oxaloacetic transaminase 2)
- PMM1 (phosphomannomutase 1)
- SORD (sorbitol dehydrogenase)
- FBP2 (fructose-bisphosphatase 2)
- GAPDHS (glyceraldehyde-3-phosphate dehydrogenase, spermatogenic)
- PFKFB1 (6-phosphofructo-2-kinase/fructose-2,6-biphosphatase 1)
- GOT1 (glutamic-oxaloacetic transaminase 1)
- G6PC3 (glucose-6-phosphatase catalytic subunit 3)
- TPI1 (triosephosphate isomerase 1)
- SLC25A13 (solute carrier family 25 member 13)
- PGM1 (phosphoglucomutase 1)
- PER2 (period circadian regulator 2)
- PGAM1 (phosphoglycerate mutase 1)
- RBP4 (retinol binding protein 4)
- PGK1 (phosphoglycerate kinase 1)
- ENO1 (enolase 1)
- PCK2 (phosphoenolpyruvate carboxykinase 2, mitochondrial)
- MDH2 (malate dehydrogenase 2)
